Epithelium
Mus musculus, miEAA, miRWalk Organs mature

microRNAs (5):
- mmu-miR-155-5p
- mmu-miR-20a-5p
- mmu-miR-106b-5p
- mmu-miR-17-5p
- mmu-miR-21a-5p
